Disease: isolated microphthalmia 5
Species: Danio rerio
Database: Alliance of Genome Resources disease annotations
Description: An isolated microphthalmia characterized by autosomal recessive inheritance of posterior microphthalmia, hypermetropia, night blindness, decreased visual acuity, reduced macular reflex, scleral thickening, impared rod and cone responses on ERG, foveoschisis and in some patients retinal pigment epithelium atrophy, arteriolar attenuation, angle-closure glaucoma and optic disc drusen that has material basis in homozygous or compound heterozygous mutation in the MFRP gene on chromosome 11q23.
Identifier: DOID:0060837
Synonyms: MCOP5; microphthalmia-retinitis pigmentosa-foveoschisis-optic disc drusen syndrome; posterior microphthalmia with retinitis pigmentosa, foveoschisis and optic disc drusen
Parent terms: is a autosomal recessive disease; is a isolated microphthalmia; is a retinitis pigmentosa; is a optic disk drusen
Evidence codes: IEA electronic annotation

Associated genes (1):
- mfrp (membrane frizzled-related protein): implicated via orthology, IEA based on MFRP (Hsa)
